# TG(18:2(9Z,12Z)/18:0/18:3(6Z,9Z,12Z))

Organism: Homo sapiens
Source: Harmonizome dataset HMDB Metabolites of Enzymes
Set type: metabolite
Association: protein-metabolite associations by manual literature curation
Measurement: association by literature curation

Genes (34):
- APOA1 (apolipoprotein A1)
- APOA4 (apolipoprotein A4)
- APOA5 (apolipoprotein A5)
- APOB (apolipoprotein B)
- APOC3 (apolipoprotein C3)
- APOE (apolipoprotein E)
- CD36 (CD36 molecule (CD36 blood group))
- CEL (carboxyl ester lipase)
- CES1 (carboxylesterase 1)
- CETP (cholesteryl ester transfer protein)
- CPT1A (carnitine palmitoyltransferase 1A)
- CPT1B (carnitine palmitoyltransferase 1B)
- CPT2 (carnitine palmitoyltransferase 2)
- DGAT1 (diacylglycerol O-acyltransferase 1)
- DGAT2 (diacylglycerol O-acyltransferase 2)
- LIPA (lipase A, lysosomal acid type)
- LIPC (lipase C, hepatic type)
- LIPE (lipase E, hormone sensitive type)
- LIPF (lipase F, gastric type)
- LIPG (lipase G, endothelial type)
- LPL (lipoprotein lipase)
- MGLL (monoglyceride lipase)
- MOGAT1 (monoacylglycerol O-acyltransferase 1)
- MOGAT2 (monoacylglycerol O-acyltransferase 2)
- MOGAT3 (monoacylglycerol O-acyltransferase 3)
- MTTP (microsomal triglyceride transfer protein)
- P4HB (prolyl 4-hydroxylase subunit beta)
- PLB1 (phospholipase B1)
- PNLIP (pancreatic lipase)
- PNLIPRP1 (pancreatic lipase related protein 1)
- PNLIPRP2 (pancreatic lipase related protein 2 (gene/pseudogene))
- PNPLA3 (patatin like domain 3, 1-acylglycerol-3-phosphate O-acyltransferase)
- PNPLA4 (patatin like domain 4, phospholipase and triacylglycerol lipase)
- SLC27A1 (solute carrier family 27 member 1)

Link: http://www.hmdb.ca/metabolites/HMDB52442
